abnormal retina photoreceptor layer morphology
Mus musculus, Mouse Genome Informatics, Mammalian Phenotype annotations of single-gene genotypes

any structural anomaly of the photoreceptor layer

Identifier: MP:0003728
Synonyms: abnormal photoreceptor layer; abnormal retinal photoreceptor layer morphology
Parent terms: is a abnormal retina neuronal layer morphology
Child terms with annotated genes: abnormal retina photoreceptor morphology (218)

Genes whose perturbation gives this phenotype (37):
- Agtpbp1 (ATP/GTP binding protein 1): Agtpbp1<pcd-5J>/Agtpbp1<pcd-5J> PMID:16465590
- Asrgl1 (asparaginase like 1): Asrgl1<em1Xjz>/Asrgl1<em1Xjz> PMID:35118070
- Bbs4 (Bardet-Biedl syndrome 4): Bbs4<Gt1Nk>/Bbs4<Gt1Nk> PMID:16794820
- Bmp4 (bone morphogenetic protein 4): Bmp4<tm1Blh>/Bmp4<+> PMID:11722794
- Ccdc66 (coiled-coil domain containing 66): Ccdc66<Gt(E021F10)Wrst>/Ccdc66<Gt(E021F10)Wrst> PMID:21680557
- Clcc1 (chloride channel CLIC-like 1): Clcc1<tm1b(KOMP)Mbp>/Clcc1<+> PMID:30157172
- Clcn2 (chloride channel, voltage-sensitive 2): Clcn2<nmf240>/Clcn2<nmf240> PMID:20071672
- Cln8 (CLN8 transmembrane ER and ERGIC protein): Cln8<mnd>/Cln8<mnd> PMID:7683855; Cln8<mnd>/Cln8<mnd> PMID:8282051
- Cpap (centrosome assembly and centriole elongation protein): Cpap<tm1a(EUCOMM)Wtsi>/Cpap<tm1a(EUCOMM)Wtsi> PMID:23166506
- Crb1 (crumbs family member 1, photoreceptor morphogenesis associated): Crb1<tm1Wij>/Crb1<tm2Wij> PMID:17234588
- Crx (cone-rod homeobox): Crx<tm1Clc>/Crx<tm1Clc> PMID:10581037; Crx<Rip>/Crx<Rip> PMID:24382353; Crx<tm1Clc>/Crx<tm1Clc> PMID:24382353
- Cwc27 (CWC27 spliceosome-associated protein): Cwc27<em1Bay>/Cwc27<em1Bay> PMID:28285769
- Cx3cr1 (C-X3-C motif chemokine receptor 1): Cx3cr1<tm1Zm>/Cx3cr1<tm1Zm> PMID:17909628
- Elovl4 (ELOVL fatty acid elongase 4): Elovl4<tm1Sie>/Elovl4<+> PMID:16877435
- Gnptab (N-acetylglucosamine-1-phosphate transferase, alpha and beta subunits): Gnptab<Gt(OST97730)Lex>/Gnptab<Gt(OST97730)Lex> PMID:17962477
- Hkdc1 (hexokinase domain containing 1): Hkdc1<em1Xjz>/Hkdc1<em1Xjz> PMID:30085091; Hkdc1<em2Xjz>/Hkdc1<em2Xjz> PMID:30085091; Hkdc1<em1Xjz>/Hkdc1<em2Xjz> PMID:30085091
- Lca5 (Leber congenital amaurosis 5 (human)): Lca5<Gt(AG0283)Wtsi>/Lca5<Gt(AG0283)Wtsi> PMID:21606596
- Lmo7 (LIM domain only 7): Lmo7<tm1Tilg>/Lmo7<tm1Tilg> PMID:12761045
- Mertk (MER proto-oncogene tyrosine kinase): Mertk<nmf12>/Mertk<nmf12> PMID:21436282
- Ndp (Norrie disease (pseudoglioma) (human)): Ndp<tm1Wbrg>/Y PMID:8789439
- Nr2e1 (nuclear receptor subfamily 2, group E, member 1): Nr2e1<frc>/Nr2e1<frc> PMID:11997145
- Pax6 (paired box 6): Pax6<Sey>/Pax6<+> PMID:4972360
- Pde6b (phosphodiesterase 6B, cGMP, rod receptor, beta polypeptide): Pde6b<rd1>/Pde6b<rd1> PMID:33539865
- Pde6g (phosphodiesterase 6G, cGMP-specific, rod, gamma): Pde6g<tm1Goff>/Pde6g<tm1Goff> PMID:8638127
- Pdgfb (platelet derived growth factor subunit B): Pdgfb<tm3.1Cbet>/Pdgfb<tm3.1Cbet> PMID:12897053
- Prph2 (peripherin 2): Prph2<Rd2>/Prph2<Rd2> PMID:7440795
- Rd3 (retinal degeneration 3): Rd3<rd3>/Rd3<rd3> PMID:8486383
- Rdh13 (retinol dehydrogenase 13 (all-trans and 9-cis)): Rdh13<tm1Xuxn>/Rdh13<tm1Xuxn> PMID:22605914
- Rho (rhodopsin): Rho<Tvrm144>/Rho<+> PMID:22183357; Rho<Tvrm144>/Rho<Tvrm144> PMID:22183357
- Rpgr (retinitis pigmentosa GTPase regulator): Rpgr<Rd9>/Y PMID:22563472
- Rras2 (RAS oncogene related 2): Rras2<Gt(OST47398)Lex>/Rras2<Gt(OST47398)Lex>
- Rs1 (retinoschisis (X-linked, juvenile) 1 (human)): Rs1<tmgc1>/Rs1<tmgc1> PMID:16088326; Rs1<tm1Web>/Y PMID:11983912; Rs1<tm1Sie>/Y PMID:17652759
- Sod2 (superoxide dismutase 2, mitochondrial): Sod2<tm1Cje>/Sod2<tm1Cje> PMID:11527927
- Syne2 (spectrin repeat containing, nuclear envelope 2): Syne2<cpfl8-2J>/Syne2<cpfl8-2J>; Syne2<cpfl8-3J>/Syne2<cpfl8-3J>
- Trp53bp2 (transformation related protein 53 binding protein 2): Trp53bp2<tm1Xlu>/Trp53bp2<tm1Xlu> PMID:20619750
- Tub (TUB bipartite transcription factor): Tub<tub>/Tub<tub> PMID:7612867
- Ush2a (usherin): Ush2a<tm1Tili>/Ush2a<tm1Tili> PMID:17360538

Further genes annotated to more specific terms (190):
rd24 Rpgrip1 Cep290 Stra6 Cct2 Gt(ROSA)26Sor Cngb1 Arsg Atp1b2 Chm Rp1 Pex1 Slc6a6 Dram2 Fam161a Kcnb1 Mtnr1a Rbp4 Guca1a Bbs7 Rbp3 Pank2 conls Rp2 Mir124a-1
Egflam Crocc Impg1 Mef2d Whrn Aipl1 Agpat3 Tlr4 Fmr1 Ift56 Ldlr Usp45 Cep250 Gnb3 Nphp1 Mitf Ctsd Sirt1 Grk1 Chd7 Rp1l1 Mpp4 Slc4a7 Epor Pde6c
Rlbp1 Mir124a-1hg Cln3 Man2b1 Cc2d2a Saxo6 Opn1sw Kcnv2 Cd46 Nxnl1 Pde6d Bsn Ubb Thrb Bbs2 Rdh12 Gngt1 Otx2 Neurod1 Abcb5 Ntrk2 Asic3 Rpe65 Mp Slc24a1
Eml1 Arl6 Oat Ppt1 Sag Clcn3 Rtbdn Vldlr Atp8a2 Pde6a Ccl2 Wdr81 Slc7a14 Tubgcp4 Epg5 Mfsd2a Yap1 Nxnl2 Cfap418 Nr2e3 Spata7 Cyp4v3 Lrp5 Cdkn2a Lztfl1
Ttll3 Sema4a Arl2bp Nrl Hsp90aa1 Map3k1 Prom1 Dnajc5 Atoh7 Reep6 Alms1 Ccr2 Impg2 Enkd1 Samd7 Cep78 Mirc40 Arl3 rd21 Irs2 Gdf11 Clcn7 Cnga3 Uchl3 Bbs1
Rab28 Tlcd3b Nphp4 Fos Naglu Abca4 rd25 Msi1 Gpr75 Ercc8 C1qtnf5 Prkcq Myo7a Ppargc1a Lamb2 Gucy2e Prcd Gja10 Mirc35hg Lrat rd22 Cacna1f Ctnna1 Tulp1 Atxn7
Fscn2 Mfsd8 Ptpn6 Bbs12 Bbs10 Alcam Nmnat1 Erc2 rd26 Gnat1 Rom1 Atf6 Mapk8 nr Cabp4 Cngb3 Mfrp nob10 Rbp1 Cfh Ahi1 hug Tyr Fam151b Ttc8
Cd36 Tmem135 Pcare Gnat2 Cnga1 Ngfr Lpcat1 Cdkn1b Bsg Sdccag8 Foxn4 Cerkl Rorb Pfdn5 Ttll5
